CFL2 (Homo sapiens): relations recorded in curated interaction databases

CFL2 interacts with ABAT (BioGRID) [PMID 26344197]; ACOT7 (BioGRID) [PMID 35831314]; ACP6 (BioGRID) [PMID 31536960]; ACTB (IntAct/BioGRID/HPRD) [PMID 16189514, 21516116, 22158895, 25416956, 25910212, 31515488 and 2 more]; ACTC1 (BioGRID) [PMID 30890647]; ACTG1 (IntAct/BioGRID/HPRD) [PMID 16189514, 25416956, 25910212, 32296183, 35271311]; AK4 (BioGRID) [PMID 31536960]; AKR1B1 (BioGRID) [PMID 26344197]; ALDH4A1 (BioGRID) [PMID 26344197]; ALDOA (BioGRID) [PMID 35831314]; ANLN (BioGRID) [PMID 31586073]; APEX1 (BioGRID) [PMID 28986522]; ARIH1 (BioGRID) [PMID 27565346]; BAG1 (BioGRID) [PMID 34428256]; BAP1 (BioGRID) [PMID 35446349]; BMI1 (IntAct) [PMID 34316702]; CAP2 (IntAct/BioGRID) [PMID 25416956]; CAPZA2 (IntAct/BioGRID) [PMID 26496610]; CAPZB (BioGRID) [PMID 35271311]; CAT (BioGRID) [PMID 26344197]; CD81 (BioGRID) [PMID 23463506]; CDC42 (BioGRID) [PMID 31871319]; CFL1 (IntAct/BioGRID) [PMID 21516116, 25416956, 33961781]; CHMP4B (BioGRID) [PMID 31586073]; CIT (BioGRID) [PMID 31586073].
CFL2 interacts with CLUAP1 (BioGRID) [PMID 29615496]; COMMD3 (IntAct/BioGRID) [PMID 30833792]; CRIP1 (BioGRID) [PMID 26344197]; CSRP3 (IntAct) [PMID 24860983]; CTTN (BioGRID) [PMID 35271311]; CUL4A (BioGRID) [PMID 32235678]; DAPK1 (IntAct/BioGRID) [PMID 32707033]; DAPK3 (BioGRID) [PMID 36736316]; DBN1 (IntAct/BioGRID) [PMID 26496610]; DLD (BioGRID) [PMID 35831314]; DPP4 (BioGRID) [PMID 34709727]; DSTN (IntAct/BioGRID) [PMID 25416956, 31515488, 32296183, 35831314]; DYNC1H1 (IntAct) [PMID 32814053]; DYRK1A (BioGRID) [PMID 31024071]; ECT2 (BioGRID) [PMID 31586073]; EHHADH (IntAct) [PMID 32296183]; ETHE1 (BioGRID) [PMID 31536960]; EZH2 (BioGRID) [PMID 36517590]; FLNA (IntAct/BioGRID) [PMID 26496610]; GRB2 (IntAct) [PMID 12577067]; HAGH (BioGRID) [PMID 35831314]; HEXIM1 (BioGRID) [PMID 29845934]; HIRIP3 (IntAct/BioGRID) [PMID 24981860]; HNF4A (BIND) [PMID 14988562]; HNRNPA1 (BioGRID) [PMID 35831314].
CFL2 interacts with IGSF8 (BioGRID) [PMID 23463506]; IQGAP1 (IntAct/BioGRID) [PMID 26496610]; KIF14 (BioGRID) [PMID 31586073]; KIF20A (BioGRID) [PMID 31586073]; KIF23 (BioGRID) [PMID 31586073]; KLK6 (IntAct) [PMID 32814053]; LARP7 (BioGRID) [PMID 29845934]; LDHA (BioGRID) [PMID 26344197]; LDHAL6A (BioGRID) [PMID 26344197]; LDHB (BioGRID) [PMID 26344197]; LIMA1 (IntAct/BioGRID) [PMID 26496610]; LIMK1 (HPRD) [PMID 9655398]; LONP1 (BioGRID) [PMID 32877691]; LUZP4 (BioGRID) [PMID 25662211]; MAB21L2 (IntAct/BioGRID) [PMID 30833792]; MAD2L2 (IntAct/BioGRID) [PMID 29656893]; MAP3K3 (IntAct) [PMID 14743216]; MAPT (IntAct) [PMID 35063084]; MCM5 (BioGRID) [PMID 25963833]; MEMO1 (BioGRID) [PMID 26344197]; MEPCE (BioGRID) [PMID 29845934]; MOV10 (IntAct/BioGRID) [PMID 30833792]; MYH9 (IntAct/BioGRID) [PMID 26496610]; MYO18A (IntAct/BioGRID) [PMID 26496610]; MYO19 (IntAct/BioGRID) [PMID 26496610].
CFL2 interacts with MYO1C (IntAct/BioGRID) [PMID 26496610]; NANOG (BioGRID) [PMID 26687479]; NFE2L2 (IntAct) [PMID 34591642]; NME2 (BioGRID) [PMID 26344197]; NQO1 (BioGRID) [PMID 35831314]; NUPR1 (BioGRID) [PMID 32780723]; PAN2 (BioGRID) [PMID 23398456]; PARK7 (BioGRID) [PMID 31536960]; PDE4B (BioGRID) [PMID 34039624]; PFN1 (BioGRID) [PMID 35831314]; PIK3CA (IntAct) [PMID 34591642]; PIR (BioGRID) [PMID 26344197]; PITRM1 (BioGRID) [PMID 31536960]; PLEKHA4 (BioGRID) [PMID 31091453]; POT1 (IntAct/BioGRID) [PMID 25416956, 32296183]; PPA1 (BioGRID) [PMID 22939629, 31536960]; PPP1CB (IntAct/BioGRID) [PMID 26496610]; PRC1 (BioGRID) [PMID 31586073]; PRDM7 (IntAct/BioGRID) [PMID 24981860]; PRDX5 (BioGRID) [PMID 31536960]; PRKN (BioGRID) [PMID 35256949]; PSMB10 (BioGRID) [PMID 35271311]; RAB2A (IntAct/BioGRID) [PMID 32296183]; RHOBTB2 (BioGRID) [PMID 31871319]; RHOF (BioGRID) [PMID 31871319].
CFL2 interacts with RND1 (BioGRID) [PMID 31871319]; RNF4 (IntAct/BioGRID) [PMID 32296183]; RYBP (IntAct) [PMID 34316702]; SAP130 (BioGRID) [PMID 35831314]; SH3GLB2 (BioGRID) [PMID 35831314]; SOD1 (BioGRID) [PMID 26344197]; SOD2 (BioGRID) [PMID 31536960]; SSH1 (HPRD) [PMID 12684437]; ST13 (BioGRID) [PMID 26344197]; STK11 (IntAct/BioGRID) [PMID 25640309]; SUCLA2 (BioGRID) [PMID 31536960]; SUCLG1 (BioGRID) [PMID 31536960]; SUCLG2 (BioGRID) [PMID 31536960]; SWSAP1 (IntAct) [PMID 31665741]; SYNPO (IntAct/BioGRID) [PMID 26496610]; TBCK (IntAct/BioGRID) [PMID 32707033]; TPI1 (BioGRID) [PMID 35831314]; TRIM67 (BioGRID) [PMID 36215168]; TRIM7 (IntAct/BioGRID) [PMID 32296183]; UBE2I (BioGRID) [PMID 32296183]; USP14 (BioGRID) [PMID 30425250]; WDR1 (BioGRID) [PMID 26344197]; WDR5 (BioGRID) [PMID 33022573]; ZBTB18 (IntAct) [PMID 35800763]; ZRANB1 (BioGRID) [PMID 35944360].